Granulomatous Disease, Chronic
Homo sapiens, Harmonizome dataset HuGE Navigator Gene-Phenotype Associations

Set type: phenotype
Association: gene-phenotype associations by automated GWAS curation
Measurement: genetic association by text-mining

Genes (7):
- NCF1 (neutrophil cytosolic factor 1)
- NCF2 (neutrophil cytosolic factor 2)
- RAC2 (Rac family small GTPase 2)
- NCF4 (neutrophil cytosolic factor 4)
- CYBA (cytochrome b-245 alpha chain)
- CYBB (cytochrome b-245 beta chain)
- NOD2 (nucleotide binding oligomerization domain containing 2)
